Curated Gene Ontology annotations of one organism
Evidence codes: ISS sequence or structural similarity

extracellular region (cellular component, GO:0005576)
- C5NSL2 (DELTA-actitoxin-Aas1a): located in, ISS

nematocyst (cellular component, GO:0042151)
- C5NSL2: located in, ISS

Organism: Anthopleura asiatica
